Organism: Mus musculus
Source: Mouse Genome Informatics, Mammalian Phenotype annotations of single-gene genotypes

Genes whose perturbation gives this phenotype (23):
- Apc (APC, WNT signaling pathway regulator): Apc<Min>/Apc<+> PMID:2296722
- Asb4 (ankyrin repeat and SOCS box-containing 4): Asb4<tm1.2Cpat>/Asb4<tm1.2Cpat> PMID:27821757
- Cbs (cystathionine beta-synthase): Cbs<tm1Unc>/Cbs<tm1Unc> PMID:16984962
- Clock (clock circadian regulator): Clock<m1Jt>/Clock<m1Jt> PMID:15296754
- Clspn (claspin): Clspn<tm1(KOMP)Vlcg>/Clspn<+> PMID:36240068
- Comt (catechol-O-methyltransferase): Comt<tm1Kara>/Comt<tm1Kara> PMID:18469803
- Dazap1 (DAZ associated protein 1): Dazap1<tm1Pyen>/Dazap1<tm1Pyen> PMID:18669443
- Dnmt3a (DNA methyltransferase 3A): Dnmt3a<em1Hsas>/Dnmt3a<em1Hsas> PMID:37527244
- F13a1 (coagulation factor XIII, A1 subunit): F13a1<tm1Gdi>/F13a1<tm1Gdi> PMID:12529747
- Fmn2 (formin 2): Fmn2<tm1Led>/Fmn2<tm1Led> PMID:12447394
- Ido1 (indoleamine 2,3-dioxygenase 1): Ido1<tm1.1Mkks>/Ido1<tm1.1Mkks> PMID:25602015
- Kdm3b (KDM3B lysine (K)-specific demethylase 3B): Kdm3b<tm1Jxu>/Kdm3b<tm1Jxu> PMID:25892958
- Kpna6 (karyopherin subunit alpha 6): Kpna6<tm1Bdr>/Kpna6<tm1Bdr> PMID:21479251
- Nos3 (nitric oxide synthase 3, endothelial cell): Nos3<tm1Unc>/Nos3<tm1Unc> PMID:18663015
- Notch3 (notch 3): Notch3<hpbk>/Notch3<hpbk>
- Nr5a2 (nuclear receptor subfamily 5, group A, member 2): Nr5a2<tm1Bel>/Nr5a2<+> PMID:17409375
- Per1 (period circadian clock 1): Per1<tm1Brd>/Per1<tm1Brd> PMID:18367514
- Per2 (period circadian clock 2): Per2<tm1Brd>/Per2<tm1Brd> PMID:18367514
- Rasa3 (RAS p21 protein activator 3): Rasa3<scat>/Rasa3<scat> PMID:2383655
- Stox1 (storkhead box 1): Stox1<tm1Rkl>/Stox1<tm1Rkl> PMID:33301424
- Tgif1 (TGFB-induced factor homeobox 1): Tgif1<tm1.1Caw>/Tgif1<tm1.1Caw> PMID:23459932
- Tlr3 (toll-like receptor 3): Tlr3<tm1Flv>/Tlr3<tm1Flv> PMID:19239422
- Tusc2 (tumor suppressor 2, mitochondrial calcium regulator): Tusc2<tm1Avi>/Tusc2<tm1Avi> PMID:28351997

Further genes annotated to more specific terms (213):
Stat6, Lbh, Trim59, Rybp, Pin1, Pxmp2, Nup155, Ccnd1, Taf5, Ghr, Dnah11, Exosc2, Nr1h2, Dlgap5, Npy4r, Klf5, Wdr73, Ptpn11, Haus4, Sptb, Cdx2, Zfp830, Eif4e, Bmal1, Mga,
Il13, Cuzd1, Hoxa11, Taf13, tp, Ptgs1, Ldoc1, Mmachc, Znhit2, Tnfrsf11a, Dux, Sirt1, Bld, Ptgs2, Esr1, Nrk, Hand1, Pold2, Gab3, Itgb3, Skil, Tyrobp, Cherp, Ddx46, Mybl1,
Exosc7, Vezt, Esr2, Znhit1, Psmc4, Csf1r, B3galnt1, Igfbp7, Mir505, Cfap276, Gadd45a, Isy1, Akr1c18, Anpep, Hpgd, Id2, Prmt1, Clptm1, Mcl1, Ash1l, Slc13a1, Ttk, Mrc1, spcy, Mbip,
Antxr2, Itgb1, Tyr, Rxfp1, Nup93, Kif11, Kpna1, Ttc4, Cenpb, Nars1, Fgg, Brca1, Frmd3, Il11ra1, C3, Scfd1, Tubgcp2, Brk1, Thoc3, Cxxc1, Gspt1, Mdm2, Pdcd7, Tomm20, Adamts1,
Pgr, Lpar3, Zfp157, Thoc7, Taf1c, Tbcb, Rint1, 4930590J08Rik, Tnfsf11, Tbcc, Prpf4b, Psmc3, Ruvbl2, Lif, Osbp, Olfm1, Med20, Ube3a, Prlr, Cog1, Parl, Fshr, Setd3, Nifk, Mir31,
Il6st, Tcf23, Oxt, Kcnn3, Fzd4, Areg, Cops2, Srd5a1, Eomes, B4galt1, Rbbp4, Tshr, Ttc1, Rln1, Axin1, Stat5b, Adm, Fut2, Aatf, Mecom, Gpx4, Ddx21, Arhgdia, Ddr1, Ncoa1,
Hmx3, Adcyap1, Socs5, Taf12, Ptgfr, pn, Pcyt1a, Cdc73, Src, Mcrs1, Csf1, Greb1, Zc3h4, Pla2g4a, Adgrg6, Ddx47, Wnt6, Smarcb1, Gsn, Gja1, Dctn6, Btf3, Chuk, Fkbp4, Polr2j,
Rad54l2, Eif2s1, Dhx8, Il4, Dscam, Dgat1, Fgfr2, Eif3f, Gt(ROSA)26Sor, Eny2, Il15, Stat5a, Calcrl, Cnr1, Fga, Prl, Mir193b, Prl8a2, Kansl3, Lsm2, Hspa5, Tnfaip3, Cdh1, Hormad1, Upf1,
Foxa2, Sart3, Dll3, Neurl1a, Polr1d, Fgf4, Taf1d, Nrg1, Polr2b, Anxa7, Cct8, Kalrn, Cav1

Phenotype: abnormal pregnancy
any anomaly in the process of maintaining a developing embryo or fetus within the female body from conception to birth
Identifier: MP:0009661
Parent terms: is a abnormal female reproductive system physiology
Child terms with annotated genes: abnormal embryo implantation (125); abnormal parturition (32); abnormal uterine environment (36); abnormal miscarriage rate (8); abnormal mammary gland growth during pregnancy (41); abnormal maternal body weight gain (1)
